Organism: Macaca mulatta
Source: Gene Ontology annotations
Aspect: molecular function
Evidence codes: IBA biological aspect of ancestor; IEA electronic annotation

Genes annotated directly (3):
- MAPK10: enables, IBA
- MAPK8: enables, IBA; IEA
- MAPK9: enables, IBA; IEA

GO term: JUN kinase activity
Catalysis of the reaction: JUN + ATP = JUN phosphate + ADP. This reaction is the phosphorylation and activation of members of the JUN family, a gene family that encodes nuclear transcription factors.
Identifier: GO:0004705
Synonyms: JNK
Parent terms: is a MAP kinase activity
